Relations of Homo sapiens TRBC1 in curated interaction databases, through Pathway Commons

TRBC1 interacts with HLA-A (BIND) [PMID 10878370]; HLA-DRA (BIND/IntAct) [PMID 11060013, 11877480, 15821740, 16079912]; HLA-DRB1 (BIND/IntAct) [PMID 11060013, 11877480]; HLA-DRB5 (BIND) [PMID 16079912]; TRAC (IntAct) [PMID 11877480, 12429093]; ZAP70 (BioGRID) [PMID 30863395].
TRBC1 is in a complex with CD247 (IntAct) [PMID 14681455, 15343367, 29789755, 31461748]; CD3D (IntAct) [PMID 14681455, 15343367, 29789755, 31461748]; CD3E (IntAct) [PMID 14681455, 15343367, 29789755, 31461748]; CD3G (IntAct) [PMID 14681455, 15343367, 29789755, 31461748]; TRAC (IntAct) [PMID 12040176, 14681455, 15343367, 29789755, 31461748].